Disease: branchiootic syndrome 3
Species: Homo sapiens
Database: Rat Genome Database disease ontology annotations
Description: A branchiootic syndrome that has material basis in heterozygous mutation in the SIX1 gene on chromosome 14q23.
Identifier: DOID:0061210
Synonyms: BOS3; BO Syndrome 3
Parent terms: is a autosomal dominant disease; is a branchiootic syndrome
Evidence codes: EXP inferred from experiment; IAGP association of genotype and phenotype

Genes annotated directly (1):
- SIX1 (SIX homeobox 1): EXP from CTD; IAGP from ClinVar; IAGP from OMIM; 10 more
